dosage compensation by hyperactivation of X chromosome
Drosophila melanogaster, Gene Ontology annotations

Compensating for the two-fold variation in X-chromosome:autosome ratios between sexes by a global hyperactivation of all, or most of, the genes on the X-chromosome in the heterogametic sex, leading to a two-fold increase in gene expression from this chromosome. An example of this is found in Drosophila melanogaster.

Identifier: GO:0009047
Parent terms: is a sex-chromosome dosage compensation
Aspect: biological process
Evidence codes: IDA direct assay; IGI genetic interaction; IMP mutant phenotype; NAS non-traceable author statement; TAS traceable author statement

Genes annotated directly (25):
- AGO2 (Argonaute 2): involved in, IGI with lncRNA:roX2, lncRNA:roX1 PMID:22554892
- Clamp (Chromatin-linked adaptor for MSL proteins): involved in, IDA PMID:23873939; IDA PMID:27414415; IDA PMID:34849887
- Dcr-2 (Dicer-2): involved in, IGI with lncRNA:roX2, lncRNA:roX1 PMID:22554892
- dop (drop out): involved in, IGI with lncRNA:roX2, lncRNA:roX1 PMID:22554892
- dpn (deadpan): involved in, IMP PMID:1525829
- Elp1 (Elongator complex protein 1): involved in, IGI with lncRNA:roX2, lncRNA:roX1 PMID:22554892
- lncRNA:roX1 (long non-coding RNA on the X 1): involved in, IMP PMID:30532158
- lncRNA:roX2 (long non-coding RNA on the X 2): involved in, IDA PMID:25158899; IMP PMID:30532158
- loqs (loquacious): involved in, IGI with lncRNA:roX2, lncRNA:roX1 PMID:22554892
- Mettl3 (Methyltransferase like 3): involved in, IGI with Sxl PMID:27919077; IGI with Sxl PMID:27919081; IMP PMID:27919081
- Mgtor (Megator): involved in, IMP PMID:16543150; IMP PMID:34133927
- mle (maleless): involved in, NAS PMID:10648226; IDA PMID:23870142; IDA PMID:25158899; NAS PMID:25934013; 3 more
- mof (males absent on the first): involved in, NAS PMID:10648226; IDA PMID:18510926; IDA PMID:22421046; NAS PMID:25934013; 4 more
- msl-1 (male-specific lethal 1): involved in, NAS PMID:10648226; NAS PMID:25934013; IDA PMID:8288132; IMP PMID:8288132
- msl-2 (male-specific lethal 2): involved in, NAS PMID:10648226; IDA PMID:18724933; IDA PMID:23870142; NAS PMID:25934013; 4 more
- msl-3 (male-specific lethal 3): involved in, NAS PMID:10648226; TAS PMID:12683975; TAS PMID:12801725; IDA PMID:17936709; 3 more
- Ndf (Nucleosome-destabilizing factor): involved in, IMP PMID:23295261
- Nup153 (Nucleoporin 153kD): involved in, IMP PMID:16543150
- ocm (over compensating males): involved in, IMP PMID:23565249
- scf (supercoiling factor): involved in, IMP PMID:17035293
- Spt5 (Spt5): involved in, IMP PMID:23209435
- Su(var)3-7 (Suppressor of variegation 3-7): involved in, IMP PMID:18451980
- Sxl (Sex lethal): involved in, TAS PMID:11105896; TAS PMID:12350340; TAS PMID:12484523; TAS PMID:1525829; 1 more
- Trl (Trithorax-like): involved in, IMP PMID:15020425
- vir (virilizer): involved in, TAS PMID:11156988

Complexes and other annotated entities (1):
- Male specific lethal complex: involved in, NAS PMID:25934013
